Organism: Homo sapiens
Source: miEAA, NPInter mature

microRNAs (3):
hsa-miR-423-5p, hsa-miR-3184-3p, hsa-miR-744-3p

microRNA set: TP53I13
